NONMMUG013005
Mus musculus, miEAA, NPInter mature

microRNAs (13):
mmu-miR-7670-3p, mmu-miR-331-3p, mmu-miR-335-5p, mmu-miR-204-5p, mmu-miR-18b-5p, mmu-miR-103-3p, mmu-miR-18a-5p, mmu-miR-22-3p, mmu-miR-211-5p, mmu-miR-670-3p, mmu-miR-412-5p, mmu-miR-107-3p, mmu-miR-320-3p
